GO term: positive regulation of CD40 signaling pathway
Species: Rattus norvegicus
Database: Gene Ontology annotations
Description: Any process that activates or increases the frequency, rate or extent of signaling via the CD40 signaling pathway.
Identifier: GO:2000350
Synonyms: positive regulation of CD40 signalling pathway
Parent terms: is a positive regulation of signal transduction; is a regulation of CD40 signaling pathway
Regulates: positively regulates CD40 signaling pathway
Aspect: biological process
Evidence codes: IEA electronic annotation; ISO sequence orthology

Genes annotated directly (1):
- Trem2 (triggering receptor expressed on myeloid cells 2): involved in, IEA; ISO
